abnormal styloid process morphology
Mus musculus (genes given as human orthologs), Harmonizome dataset MPO Gene-Phenotype Associations

any structural anomaly in the slender needle-like pointed projection that runs downward and slightly forward from the base of the inferior surface of the petrous portion of the temporal bone where it joins the tympanic portion; it gives attachment to the styloglossus, stylohyoid, and stylopharyngeus muscles and the stylohyoid and stylomandibular ligaments (Mammalian Phenotype Ontology, MP_0008023)

Link: http://www.informatics.jax.org/searches/Phat.cgi?id=MP:0008023
Set type: phenotype
Association: gene-phenotype associations from phenotyping studies of knockout mice
Measurement: association by various assays depending on phenotype

Genes (10):
DLX5, ECE1, EDNRA, FGFR1, GBX2, HOXA2, NOG, PBX1, POU3F3, SIX1
